GO term: nuclear pore inner ring
Species: Dictyostelium discoideum
Database: Gene Ontology annotations
Description: A subcomplex of the nuclear pore complex (NPC) that forms the inner rings of the core scaffold, a lattice-like structure that gives the NPC its shape and strength. In S. cerevisiae, the two inner rings are each composed of Nup192p, Nup188p, Nup170p and Nup157p. In vertebrates, the two inner rings are each composed of Nup205, Nup188 and Nup155. Components are arranged in 8-fold symmetrical 'spokes' around the central transport channel. A single 'spoke', can be isolated and is sometimes referred to as the Nup170 complex.
Identifier: GO:0044611
Synonyms: Nup170 complex
Parent terms: is a nuclear protein-containing complex; part of nuclear pore
Aspect: cellular component
Evidence codes: IBA biological aspect of ancestor; IDA direct assay

Genes annotated directly (5):
- DDB_G0273285 (hypothetical protein): part of, IBA
- DDB_G0273795 (hypothetical protein): part of, IBA
- DDB_G0276109 (hypothetical protein): located in, IDA PMID:35159217
- nup155 (nucleoporin 155): located in, IDA PMID:35159217 | part of, IBA
- nup93 (nucleoporin 93): located in, IDA PMID:35159217
